# Ectopic thymus tissue

Organism: Homo sapiens
Source: Human Phenotype Ontology gene annotations

The presence of ectopic thymus tissue. Normally, cells of the ventral bud of the third pharyngeal pouch detach and migrate in the eighth gestational week caudally and medially towards the location of the mature thyroid. They migrate further retrosternally into the superior mediastinum. There are two main ways ectopic thymus tissue can develop. Either cells detach along the descensus path and proliferate, thereby forming accessory thymus tissue, or the entire gland fails to descend.

Genes with this phenotype in their diseases (1):
- TFAP2A (transcription factor AP-2 alpha): branchiooculofacial syndrome (OMIM:113620)

Identifier: HP:0010517
Synonyms: Abnormal thymus position
Parent terms: is a Abnormal thymus morphology
